Organism: Homo sapiens
Source: Enrichr library Rummagene signatures
Set type: gene sets mined from supplementary tables of open-access papers
Resource: https://rummagene.com/

Labelled up (256):
ABCC3, ABCC4, ADAM8, ADAMDEC1, ADCY7, ADORA3, ADPGK, AIM2, ALOX5, AMPD3, ANKRD22, AP4E1, APOC1, ARHGAP22, ARHGAP30, ARHGAP9, ARRB2, ASPM, ATAD2, ATP10A, AURKA, BCAT1, BCL11B, BCL2A1, BCOR,
BIN2, BIRC3, BMAL2, BRCA2, C1QB, C3AR1, C5AR1, CALHM6, CBY3, CCN4, CCNA2, CCNE2, CCR5, CD163, CD300LF, CD48, CD52, CD53, CD80, CD84, CD86, CDK1, CDKN2A, CDKN2B, CDKN3,
CMPK2, COL10A1, COL11A1, COL8A1, COMP, CPPED1, CRTAM, CSNK1G1, CTHRC1, CTSB, CTSS, CXCL10, CXCL11, CXCL9, CXCR4, CYRIB, DAPK1, DCK, DENND11, DENND1A, DENND2D, DEPDC1, DHTKD1, DOCK5, DOK3,
ELF4, EPSTI1, EVI2A, EZH2, EZR, F5, FAM107B, FCER1G, FCGR2A, FCGR2B, FCGR2C, FCGR3A, FCGR3B, FCRL3, FCRL5, FGD3, FGD6, FGFR1OP2, FOXP3, FPR2, FPR3, FYB1, GJB2, GLRX2, GLS,
GPR171, GPR68, GPR82, GREM1, GZMB, GZMH, HAUS2, HAVCR2, HEXIM1, HPS3, HTATIP2, IDH1, IFI30, IFI44, IFI44L, IFIT2, IGSF6, IKZF1, IL12RB1, IL18, IL21R, IL2RA, IL7R, INHBA, ITGAM,
ITGAX, KCNAB2, KIF14, KLHL6, KNL1, KPNA2, KYNU, LAPTM5, LAT2, LCP1, LCP2, LEF1, LILRA1, LILRA2, LILRA3, LILRA4, LILRA6, LILRB1, LILRB2, LILRB5, LPAR5, LRRC15, LST1, MCM3AP, MCUB,
MDFIC, METTL21A, MGAT4A, MICAL2, MID1IP1, MKI67, MMP1, MMP11, MMP9, MSR1, MYBL1, MYO18A, NCAPG, NCEH1, NEK2, NFATC2IP, NINJ2, NLRC3, NME8, NOX4, NPL, NSD2, NUP50, OAS1, OAS2,
OLR1, OPA3, ORAI2, OSBPL3, PACC1, PARP12, PARP9, PCDH17, PEX13, PGK1, PIK3AP1, PIK3R5, PLAUR, PLEKHF2, PLPP4, PNP, RAB31, RAB5IF, RAB8A, RAD1, RAP2B, RGS1, RGS10, RLN1, RLN2,
RMI1, RNF213, RPS6KA1, RSAD2, RTKN2, RUNX1, SAMD9L, SAT1, SCML4, SDC1, SELPLG, SERPINB8, SERTAD4, SGO2, SLA, SLAMF6, SLBP, SLC11A1, SLC12A8, SLC19A1, SLC1A3, SLC1A4, SLC25A43, SLC2A5, SLC31A2,
SLC38A1, SLC6A6, SLC7A7, SLCO2B1, SNX10, SOCS1, SP110, SQLE, ST8SIA4, SULF1, SYK, TAB3, TBX21, TFEC, TIPIN, TLR2, TM7SF3, TMEM164, TNFAIP8, TNFSF13B, TNFSF8, TNS3, TRIM14, TRIM59, UNC5B,
VDR, VOPP1, WNK1, YBEY, YWHAH, ZMYM6

Gene set: PMC7136968-EMMM-12-e11466-s004.xlsx-GeneSets-Tumor Up - Breast Cancer Stroma - GSE31192
Study: PMC7136968, GSE31192
